# membrane-bounded organelle (part 2 of 3)

Organism: Homo sapiens
Source: Harmonizome dataset GO Cellular Component Annotations 2015
Set type: cellular component

Organized structure of distinctive morphology and function, bounded by a single or double lipid bilayer membrane. Includes the nucleus, mitochondria, plastids, vacuoles, and vesicles. Excludes the plasma membrane. (Gene Ontology, GO_0043227)

Genes, continued:
GZMB, GZMH, H1-0, H1-10, H1-2, H1-4, H1-5, H1-6, H1-7, H1-8, H2AB1, H2AC1, H2AC12, H2AC14, H2AC20, H2AC21, H2AC25, H2AC6, H2AC7, H2AJ, H2AX, H2AZ1, H2AZ2, H2BC1, H2BC11,
H2BC12, H2BC13, H2BC14, H2BC15, H2BC17, H2BC18, H2BC21, H2BC26, H2BC3, H2BC5, H2BC9, H3-4, H4C7, HAAO, HABP4, HACD2, HACD3, HACD4, HACE1, HACL1, HADH, HADHA, HADHB, HAGH, HAND1,
HAO1, HAO2, HAP1, HARBI1, HASPIN, HAT1, HAUS2, HAVCR2, HAX1, HBB, HBM, HBS1L, HBZ, HCCS, HCFC1, HCFC2, HCK, HCRT, HDAC1, HDAC10, HDAC11, HDAC2, HDAC3, HDAC4, HDAC5,
HDAC6, HDAC7, HDAC8, HDAC9, HDDC2, HDGFL1, HDGFL2, HDGFL3, HDHD2, HDHD3, HDHD5, HDLBP, HDX, HEATR1, HEATR5B, HEBP1, HEBP2, HECTD1, HECTD2, HECTD3, HECW2, HELLS, HELT, HEMK1, HEPACAM2,
HERC1, HERC2, HERC3, HERC4, HERC5, HERC6, HERPUD1, HES1, HES2, HES3, HES4, HES6, HES7, HESX1, HEXA, HEXB, HEXD, HEXIM1, HEXIM2, HEY1, HEY2, HEYL, HFE, HFM1, HGD,
HGS, HHATL, HHEX, HIBCH, HIC2, HID1, HIF1A, HIF1AN, HIKESHI, HILPDA, HINFP, HINT1, HINT2, HINT3, HIP1, HIP1R, HIPK1, HIPK2, HIPK3, HIPK4, HIRA, HIRIP3, HIVEP1, HIVEP3, HJURP,
HK1, HK3, HLA-DOB, HLA-DRA, HLA-DRB1, HLA-DRB5, HLA-E, HLA-F, HLCS, HLF, HLTF, HLX, HM13, HMBOX1, HMCN1, HMG20A, HMGA1, HMGA2, HMGB1, HMGB2, HMGB3, HMGB4, HMGCL, HMGCLL1, HMGCR,
HMGCS1, HMGCS2, HMGN1, HMGN2, HMGN4, HMGN5, HMGXB3, HMOX1, HMX1, HMX2, HMX3, HNF1A, HNF1B, HNF4A, HNMT, HNRNPA0, HNRNPA1, HNRNPA2B1, HNRNPA3, HNRNPAB, HNRNPC, HNRNPCL1, HNRNPCL2, HNRNPD, HNRNPDL,
HNRNPF, HNRNPH1, HNRNPH2, HNRNPH3, HNRNPK, HNRNPL, HNRNPLL, HNRNPM, HNRNPU, HNRNPUL1, HNRNPUL2, HOGA1, HOMER2, HOMEZ, HOOK3, HOPX, HORMAD1, HORMAD2, HOXA1, HOXA10, HOXA11, HOXA13, HOXA4, HOXA5, HOXA6,
HOXA7, HOXA9, HOXB1, HOXB2, HOXB3, HOXB4, HOXB5, HOXB6, HOXB7, HOXB8, HOXB9, HOXC12, HOXC13, HOXC4, HOXC9, HOXD1, HOXD10, HOXD12, HOXD13, HOXD3, HOXD4, HOXD8, HOXD9, HP, HP1BP3,
HPCAL1, HPD, HPF1, HPGD, HPN, HPR, HPRT1, HPS1, HPS4, HPS6, HPSE, HPX, HR, HRAS, HRG, HRK, HRNR, HS6ST2, HSBP1, HSCB, HSD11B2, HSD17B10, HSD17B3, HSD17B4, HSD17B6,
HSD3B2, HSDL1, HSDL2, HSF1, HSF2, HSF5, HSH2D, HSP90AA1, HSP90AB1, HSP90B1, HSPA12A, HSPA13, HSPA2, HSPA4, HSPA4L, HSPA5, HSPA6, HSPA8, HSPA9, HSPB1, HSPB2, HSPB3, HSPB6, HSPB7, HSPB8,
HSPB9, HSPD1, HSPE1, HSPG2, HSPH1, HTATIP2, HTATSF1, HTR2A, HTR4, HTR5A, HTRA1, HTRA2, HTT, HUNK, HUS1, HUWE1, HYAL1, HYAL2, HYAL3, HYLS1, HYOU1, HYPK, IAH1, IARS1, IARS2,
IBSP, ICAM1, ICAM2, ICAM3, ICMT, ID1, ID2, ID3, ID4, IDE, IDH1, IDH2, IDH3A, IDH3B, IDH3G, IDI1, IDI2, IDUA, IER3, IER3IP1, IFI16, IFI27, IFI30, IFI35, IFI6,
IFIH1, IFIT2, IFIT3, IFITM3, IFNGR1, IFNGR2, IFRD1, IFRD2, IFT172, IFT20, IFT25, IFT38, IFT57, IFT74, IGF1R, IGF2, IGF2BP1, IGF2BP2, IGF2BP3, IGF2R, IGFALS, IGFBP2, IGFBP3, IGFBP6, IGFBP7,
IGFN1, IGHMBP2, IGLL1, IGLL5, IGSF11, IGSF8, IKBIP, IKBKB, IKBKE, IKBKG, IKZF1, IKZF2, IKZF3, IKZF4, IKZF5, IL10RB, IL15, IL16, IL17RD, IL18, IL18BP, IL1B, IL1RN, IL24, IL33,
IL37, IL4I1, IL6ST, ILF2, ILF3, ILRUN, IMMP1L, IMMT, IMP3, IMPA1, IMPDH1, IMPDH2, INCA1, INF2, ING1, ING2, ING3, ING4, ING5, INHBC, INIP, INKA1, INO80, INO80B, INO80D,
INO80E, INPP4B, INPP5A, INPP5B, INPP5K, INPPL1, INSIG1, INSM1, INSM2, INSR, INTS13, INTS3, INTS5, INVS, IP6K1, IP6K2, IP6K3, IPMK, IPO11, IPO13, IPO5, IPO9, IQCB1, IQCN, IQGAP1,
IQGAP2, IQSEC1, IQSEC2, IQSEC3, IQUB, IRAG1, IRAK1, IRAK1BP1, IRAK2, IRAK3, IRAK4, IREB2, IRF1, IRF2BP1, IRF2BP2, IRF2BPL, IRF3, IRF4, IRF5, IRF6, IRF7, IRF9, IRS1, IRX1, IRX2,
IRX3, IRX4, IRX5, IRX6, ISCA1, ISCA2, ISCU, ISG20, ISL1, ISL2, ISLR, ISOC1, ISOC2, IST1, ISX, ITCH, ITFG1, ITGA1, ITGA2, ITGA2B, ITGA3, ITGA4, ITGA8, ITGAL, ITGAM,
ITGAV, ITGB1, ITGB1BP1, ITGB2, ITGB3, ITGB3BP, ITGB4, ITGB5, ITGB6, ITGB7, ITGB8, ITIH1, ITIH2, ITIH3, ITIH4, ITLN1, ITM2B, ITM2C, ITPKC, ITPR1, ITPR3, ITPRID2, ITSN1, ITSN2, IVD,
IVL, IWS1, IZUMO4, JADE1, JADE2, JAGN1, JAK1, JAK2, JAKMIP2, JAKMIP3, JAM3, JARID2, JAZF1, JCHAIN, JDP2, JMJD6, JMJD8, JMY, JPH4, JPT1, JPT2, JRKL, JTB, JUN, JUND,
JUP, KALRN, KANK1, KANK2, KANSL1, KANSL3, KARS1, KAT14, KAT2B, KAT5, KAT6A, KAT6B, KAT8, KATNA1, KATNAL1, KATNAL2, KATNB1, KATNIP, KAZN, KBTBD8, KCNA1, KCNA5, KCNE1, KCNE2, KCNG1,
KCNG2, KCNG3, KCNIP3, KCNIP4, KCNJ11, KCNJ2, KCNJ6, KCNJ8, KCNK1, KCNK9, KCNMA1, KCNN2, KCNQ1, KCNRG, KCNS3, KCTD1, KCTD12, KCTD13, KCTD5, KDELR1, KDELR2, KDM1A, KDM1B, KDM2A, KDM2B,
KDM3A, KDM4A, KDM4B, KDM4E, KDM5A, KDM5B, KDM5C, KDM6A, KDM6B, KDM7A, KDM8, KDR, KDSR, KEAP1, KGD4, KHDRBS1, KHDRBS2, KHDRBS3, KHK, KIAA0319, KIAA0319L, KIDINS220, KIF12, KIF14, KIF16B,
KIF18A, KIF18B, KIF1B, KIF1C, KIF20A, KIF22, KIF23, KIF27, KIF2B, KIF2C, KIF3A, KIF3B, KIF5B, KIF6, KIFAP3, KIFBP, KIFC1, KIFC3, KIN, KIRREL1, KIT, KL, KLC1, KLF1, KLF10,
KLF11, KLF12, KLF13, KLF15, KLF16, KLF17, KLF2, KLF3, KLF5, KLF6, KLF7, KLF8, KLF9, KLHDC10, KLHDC2, KLHL12, KLHL14, KLHL20, KLHL41, KLHL7, KLK1, KLK11, KLK12, KLK13, KLK14,
KLK2, KLK3, KLK5, KLK6, KLK7, KLKB1, KLLN, KMO, KMT2A, KMT2B, KMT2C, KMT2D, KMT2E, KMT5A, KNG1, KNL1, KNSTRN, KNTC1, KPLCE, KPNA1, KPNA4, KPNA6, KPNB1, KPRP, KPTN,
KRAS, KRR1, KRT1, KRT10, KRT12, KRT13, KRT14, KRT15, KRT16, KRT17, KRT18, KRT19, KRT2, KRT24, KRT25, KRT26, KRT27, KRT28, KRT3, KRT31, KRT32, KRT33B, KRT35, KRT36, KRT37,
KRT38, KRT5, KRT6A, KRT6B, KRT6C, KRT7, KRT71, KRT72, KRT73, KRT74, KRT75, KRT76, KRT77, KRT78, KRT79, KRT8, KRT84, KRT86, KRT9, KSR1, KTN1, KYAT3, KYNU, L2HGDH, L3MBTL1,
L3MBTL2, L3MBTL3, L3MBTL4, LACRT, LACTB, LACTB2, LAD1, LAGE3, LAIR1, LAMA2, LAMA3, LAMA4, LAMA5, LAMB1, LAMB2, LAMC1, LAMP1, LAMP2, LAMTOR1, LAMTOR2, LAMTOR3, LAMTOR4, LAMTOR5, LANCL1, LANCL2,
LAP3, LAPTM4A, LAPTM5, LARGE1, LARP1B, LARP6, LARP7, LARS1, LARS2, LASP1, LAT, LAT2, LATS2, LAX1, LBH, LBP, LBX1, LBX2, LCAT, LCK, LCN1, LCN2, LCOR, LCORL, LCP1,
LDB1, LDB2, LDHA, LDHAL6A, LDHAL6B, LDHB, LDHC, LDHD, LDLR, LDLRAP1, LDOC1, LEF1, LEPROT, LETM1, LEUTX, LGALS1, LGALS12, LGALS14, LGALS3, LGALS3BP, LGALS8, LGALS9, LGI3, LGMN, LHB,
LHCGR, LHPP, LHX1, LHX2, LHX3, LHX4, LHX5, LHX6, LHX8, LHX9, LIAS, LIFR, LIG1, LIG3, LIG4, LILRA5, LILRB4, LIMD1, LIMK2, LIMS2, LIN28A, LIN28B, LIN7A, LIN7C, LIPA,
LIPF, LIPG, LIPT1, LIPT2, LITAF, LLGL2, LMAN1, LMAN2, LMAN2L, LMBRD1, LMCD1, LMNA, LMO1, LMO2, LMO7, LMTK1, LMTK2, LMX1A, LMX1B, LOC102724334, LOC81691, LONP1, LONP2, LOX, LOXL1,
LOXL2, LOXL3, LOXL4, LPAR1, LPAR2, LPCAT1, LPCAT2, LPCAT4, LPIN1, LPIN2, LPIN3, LPL, LPO, LPP, LPXN, LRAT, LRBA, LRG1, LRIF1, LRP1, LRP2, LRP5, LRP6, LRPAP1, LRPPRC,
LRRC10, LRRC15, LRRC26, LRRC41, LRRC57, LRRC59, LRRFIP1, LRRK1, LRRK2, LRRN4, LRRTM1, LRWD1, LSG1, LSM1, LSM10, LSM11, LSM14A, LSM3, LSM5, LSM6, LSP1, LSR, LST1, LTA4H, LTBP2,
LTBP3, LTBP4, LTC4S, LTF, LUC7L3, LUM, LUZP1, LUZP4, LXN, LY6K, LYAR, LYL1, LYN, LYNX1, LYPD2, LYPLA1, LYPLA2, LYPLAL1, LYRM1, LYRM2, LYRM4, LYVE1, LYZ, LYZL4, M6PR,
MAB21L1, MAB21L2, MACC1, MACF1, MACO1, MACROD1, MACROD2, MACROH2A1, MACROH2A2, MAD1L1, MAD2L1, MAD2L1BP, MAD2L2, MAEA, MAEL, MAF, MAF1, MAFA, MAFB, MAGEA1, MAGEA10, MAGEA11, MAGEC2, MAGED1, MAGEE1,
MAGEF1, MAGI2, MAGI3, MAGOH, MAIP1, MAK, MAK16, MAL, MAL2, MALL, MALSU1, MALT1, MAMDC2, MAML1, MAML2, MAML3, MAMLD1, MAMSTR, MAN1A1, MAN1A2, MAN1B1, MAN1C1, MAN2A1, MAN2B1, MAN2B2,
MANBA, MANEA, MANF, MAOA, MAOB, MAP1LC3A, MAP1LC3B, MAP1LC3C, MAP1S, MAP2K1, MAP2K2, MAP2K4, MAP2K5, MAP2K7, MAP3K20, MAP3K7, MAP3K7CL, MAP4, MAP6, MAP6D1, MAP7D3, MAPK1, MAPK10, MAPK12, MAPK14,
MAPK15, MAPK3, MAPK4, MAPK6, MAPK7, MAPK8, MAPK8IP1, MAPK8IP3, MAPK9, MAPKAP1, MAPKAPK2, MAPKAPK3, MAPRE1, MARCHF1, MARCHF2, MARCHF3, MARCHF4, MARCHF5, MARCHF8, MARCHF9, MARCKS, MARCKSL1, MARF1, MARK2, MARK3,
MARS1, MARVELD1, MASP2, MASTL, MAT2B, MAU2, MAVS, MAX, MAZ, MB, MBD1, MBD2, MBD4, MBD5, MBD6, MBIP, MBLAC2, MBNL1, MBNL2, MBNL3, MBP, MBTD1, MBTPS1, MC4R, MCAM,
MCAT, MCC, MCCC1, MCCC2, MCCD1, MCF2, MCFD2, MCIDAS, MCL1, MCM10, MCM2, MCM3, MCM3AP, MCM4, MCM5, MCM6, MCM8, MCM9, MCMBP, MCU, MCUB, MDC1, MDFI, MDFIC, MDGA1,
MDH1, MDH2, MDM2, MDM4, MDN1, MDP1, ME1, ME2, ME3, MECOM, MECP2, MECR, MED1, MED12, MED13, MED14, MED15, MED16, MED17, MED19, MED24, MED27, MED30, MED4, MED6,
MED7, MEF2A, MEF2C, MEF2D, MEFV, MEGF8, MEIG1, MEIOB, MEIS1, MEIS2, MEIS3, MELK, MELTF, MEN1, MEOX1, MEOX2, MEP1A, MESD, MESP1, MESP2, MEST, METAP1, METAP1D, METRNL, METTL1,
METTL14, METTL16, METTL17, METTL21C, METTL22, METTL3, MEX3A, MEX3C, MEX3D, MFAP4, MFF, MFGE8, MFN1, MFN2, MFSD8, MGAM, MGARP, MGAT1, MGAT2, MGAT4A, MGAT5, MGME1, MGMT, MGP, MGRN1,
MGST1, MGST2, MGST3, MIA3, MIB2, MICAL2, MICAL3, MICALL1, MICALL2, MICOS10, MICOS13, MICU1, MICU2, MICU3, MID1IP1, MID2, MIEF1, MIEF2, MIEN1, MIER2, MIER3, MIF, MILR1, MIMS1, MINDY1,
MINK1, MINPP1, MIOS, MIOX, MIP, MIPEP, MIPOL1, MIR9-1HG, MIS12, MIS18A, MISP, MITD1, MITF, MIX23, MKI67, MKNK1, MKNK2, MKX, MLANA, MLC1, MLEC, MLF1, MLF2, MLH1, MLH3,
MLLT1, MLLT3, MLLT6, MLPH, MLX, MLXIP, MLXIPL, MLYCD, MMACHC, MMADHC, MMD, MME, MMEL1, MMGT1, MMP14, MMP2, MMP24, MMP3, MMP7, MMP9, MMRN2, MMS19, MMUT, MND1, MNDA,
MNMIP1, MNT, MNX1, MOAP1, MOB1A, MOB1B, MOB2, MOB4, MOBP, MOCS1, MOCS2, MOGAT2, MOGS, MON2, MORC1, MORC2, MORN3, MOSPD1, MPC1, MPC2, MPDU1, MPHOSPH6, MPHOSPH8, MPHOSPH9, MPI,
MPIG6B, MPLKIP, MPO, MPP4, MPP7, MPPE1, MPST, MPV17, MPV17L, MR1, MRAP, MRAP2, MRAS, MRE11, MREG, MRFAP1, MRGBP, MRGPRF, MRGPRX2, MRM1, MRM2, MRM3, MRPL1, MRPL10, MRPL12,
MRPL15, MRPL18, MRPL19, MRPL22, MRPL23, MRPL28, MRPL37, MRPL40, MRPL41, MRPL42, MRPL46, MRPL47, MRPL58, MRPL9, MRPS11, MRPS14, MRPS15, MRPS16, MRPS18B, MRPS2, MRPS22, MRPS23, MRPS25, MRPS26, MRPS28,
MRPS31, MRPS34, MRPS35, MRPS5, MRPS9, MRTFA, MRTFB, MRTO4, MS4A1, MS4A2, MSANTD4, MSC, MSGN1, MSH3, MSH4, MSH6, MSI1, MSL3, MSLN, MSMB, MSMO1, MSN, MSRA, MSRB1, MSRB2,
MSRB3, MST1, MSX1, MSX2, MT-ATP6, MT-CO2, MT-CYB, MT1A, MT1B, MT1E, MT1F, MT1G, MT1H, MT1M, MT1X, MT2A, MT3, MTA1, MTA3, MTAP, MTARC1, MTARC2, MTCH1, MTCH2, MTCL2,
MTCP1, MTDH, MTERF1, MTERF3, MTERF4, MTF1, MTF2, MTFMT, MTFR1, MTFR2, MTHFD1, MTHFD1L, MTHFD2, MTHFD2L, MTIF2, MTIF3, MTM1, MTMR11, MTMR2, MTNAP1, MTO1, MTOR, MTPAP, MTPN, MTRES1,
MTREX, MTRF1, MTRF1L, MTRFR, MTSS1, MTUS1, MTUS2, MUC1, MUC13, MUC16, MUC21, MUC4, MUC5B, MUC7, MUL1, MUM1, MUS81, MUSTN1, MUTYH, MVB12A, MVB12B, MVD, MVK, MVP, MX2,
MXD1, MXD3, MXD4, MXI1, MXRA5, MXRA8, MYADM, MYBBP1A, MYBL1, MYC, MYCBP, MYCBP2, MYCL, MYCN, MYCT1, MYDGF, MYEF2, MYF6, MYH10, MYH11, MYH13, MYH14, MYH2, MYH3, MYH9,
MYL10, MYL12A, MYL12B, MYL6, MYL6B, MYLK, MYLK2, MYLK4, MYNN, MYO15A, MYO18A, MYO1B, MYO1C, MYO1D, MYO1E, MYO1G, MYO5A, MYO5B, MYO5C, MYO6, MYO7A, MYO7B, MYOC, MYOCD, MYOD1,
MYOF, MYOG, MYOM2, MYOZ1, MYPN, MYPOP, MYRF, MYRIP, MYSM1, MYT1, MYT1L, MZF1, N4BP2L2, NAA10, NAA11, NAA15, NAA16, NAA20, NAA25, NAA38, NAA50, NAAA, NAB1, NAB2, NABP1,
NABP2, NACA, NACA2, NACAD, NACC1, NACC2, NADK2, NAE1, NAF1, NAGA, NAGK, NAGLU, NAIF1, NAIP, NAMPT, NANOG, NANOGNB, NANOS2, NANOS3, NANS, NAP1L1, NAP1L2, NAP1L3, NAP1L4, NAP1L5,
NAPA, NAPB, NAPEPLD, NAPG, NAPRT, NAPSA, NARF, NARS1, NARS2, NASP, NAT10, NAT14, NAT8, NAT8B, NAXD, NAXE, NBAS, NBEA, NBEAL2, NBN, NBR1, NCALD, NCAM1, NCAPD2, NCAPD3,
NCAPG, NCAPG2, NCAPH, NCBP1, NCBP2, NCCRP1, NCDN, NCEH1, NCF1, NCF2, NCF4, NCK1, NCK2, NCKAP1, NCKAP1L, NCOA2, NCOA3, NCOA4, NCOA5, NCOA6, NCOA7, NCOR1, NCOR2, NCS1, NCSTN,
NDC80, NDFIP2, NDN, NDOR1, NDRG1, NDRG2, NDRG3, NDRG4, NDUFA1, NDUFA11, NDUFA12, NDUFA13, NDUFA3, NDUFA8, NDUFA9, NDUFAF2, NDUFAF3, NDUFAF4, NDUFAF6, NDUFAF7, NDUFAF8, NDUFB1, NDUFB10, NDUFB11, NDUFB3,
NDUFB4, NDUFB5, NDUFB6, NDUFB7, NDUFB8, NDUFB9, NDUFC1, NDUFS1, NDUFS2, NDUFS3, NDUFS4, NDUFS5, NDUFS8, NDUFV2, NDUFV3, NEB, NEBL, NECAB1, NECAB3, NECTIN1, NECTIN2, NECTIN4, NEDD4, NEDD4L, NEDD8,
NEDD9, NEFH, NEGR1, NEIL1, NEIL2, NEIL3, NEK1, NEK2, NEK3, NEK5, NEK6, NEK9, NELFE, NEMF, NENF, NET1, NEU1, NEU4, NEUROD1, NEUROD2, NEUROD4, NEUROD6, NEUROG1, NEUROG2, NEUROG3,
NEXMIF, NF1, NF2, NFASC, NFAT5, NFATC1, NFATC2, NFATC2IP, NFATC3, NFATC4, NFE2, NFE2L1, NFE2L2, NFE2L3, NFE4, NFIA, NFIB, NFIC, NFIL3, NFIX, NFKB1, NFKB2, NFKBIA, NFKBIB, NFKBID,
NFKBIE, NFKBIL1, NFKBIZ, NFRKB, NFS1, NFU1, NFX1, NFXL1, NFYA, NFYB, NFYC, NGB, NGF, NGFR, NGRN, NHEJ1, NHERF1, NHERF2, NHLH1, NHLH2, NHLRC1, NHLRC3, NIBAN1, NIBAN2, NICN1,
NID1, NID2, NIF3L1, NIFK, NIPA1, NIPA2, NIPBL, NIPSNAP1, NIPSNAP2, NIPSNAP3A, NISCH, NIT1, NIT2, NKD2, NKRF, NKX1-2, NKX2-1, NKX2-3, NKX2-4, NKX2-5, NKX2-6, NKX2-8, NKX3-1, NKX3-2, NKX6-1,
NKX6-2, NKX6-3, NLE1, NLGN3, NLK, NLRC4, NLRC5, NLRP1, NLRP12, NLRP4, NLRP5, NMD3, NME1, NME3, NME4, NME6, NMNAT1, NMNAT2, NMNAT3, NMRAL1, NMT2, NNT, NOA1, NOB1, NOBOX,
NOC2L, NOC4L, NOCT, NOL3, NOL4, NOL6, NOL7, NOL8, NOM1, NONO, NOP14, NOP16, NOP53, NOP58, NOS1, NOS1AP, NOS2, NOS3, NOSIP, NOSTRIN, NOTCH1, NOTCH2, NOTCH4, NOTO, NOVA1,
NOVA2, NOX1, NOX3, NOX4, NOX5, NPAP1, NPAS1, NPAS2, NPAS4, NPAT, NPC1, NPC2, NPEPL1, NPEPPS, NPHS1, NPHS2, NPLOC4, NPM1, NPM2, NPNT, NPPA, NPPC, NPR3, NPTX1, NPY,
NQO1, NQO2, NR0B1, NR0B2, NR1D1, NR1D2, NR1H2, NR1H3, NR1I3, NR2C2AP, NR2E3, NR2F1, NR2F2, NR2F6, NR3C1, NR4A1, NR4A2, NR4A3, NR5A1, NR5A2, NRAS, NREP, NRF1, NRG1, NRIP1,
NRIP2, NRL, NRM, NRP1, NRROS, NRSN1, NRSN2, NSA2, NSD1, NSD2, NSD3, NSDHL, NSF, NSG1, NSL1, NSMCE1, NSMCE2, NSMCE3, NSMF, NSRP1, NSUN2, NSUN5, NT5C, NT5C3A, NT5DC3,
NT5E, NT5M, NTAN1, NTAQ1, NTF3, NTF4, NTHL1, NTMT1, NTMT2, NTN3, NTPCR, NTRK1, NTRK2, NTS, NTSR1, NUAK1, NUAK2, NUB1, NUBP1, NUBP2, NUBPL, NUCB1, NUCB2, NUCKS1, NUCLEOLIN,
NUDCD1, NUDCD2, NUDT1, NUDT12, NUDT13, NUDT14, NUDT16, NUDT19, NUDT2, NUDT21, NUDT3, NUDT5, NUDT6, NUDT7, NUDT8, NUDT9, NUF2, NUFIP1, NUFIP2, NUGGC, NUMA1, NUMB, NUP214, NUP35, NUP37,
NUP42, NUP62, NUPR1, NUSAP1, NUTF2, NUTM1, NVL, NXF3, NXF5, NXN, NXNL1, NXPE4, NXT2, OAF, OAS1, OAS2, OAS3, OAT, OAZ2, OAZ3, OBSL1, OCIAD1, OCIAD2, OCLN, OCRL,
ODAD2, ODAM, ODF1, ODF2, OFD1, OGA, OGDH, OGDHL, OGFOD1, OGFOD3, OGFR, OGG1, OGN, OGT, OIP5, OLA1, OLFM3, OLFM4, OLIG1, OLIG2, OLIG3, OLR1, OMD, OMP, ONECUT1,
ONECUT3, OPA1, OPA3, OPALIN, OPCML, OPRL1, OPRM1, OPTN, OR11L1, OR2A4, ORC1, ORC2, ORC4, ORC5, ORC6, ORM1, ORM2, ORMDL2, ORMDL3, OSBP, OSBPL11, OSBPL1A, OSBPL7, OSBPL9, OSCAR,
OSGEP, OSGEPL1, OSR1, OSR2, OSTF1, OSTM1, OTC, OTP, OTUB1, OTUB2, OTUD7A, OTUD7B, OTX1, OTX2, OVCA2, OVGP1, OVOL1, OVOL2, OVOL3, OXA1L, OXCT1, OXCT2, OXLD1, OXNAD1, OXR1,
OXSM, OXSR1, OXT, P2RX3, P2RX4, P2RY1, P2RY12, P2RY13, P3H1, P3H2, P4HA1, P4HA2, P4HB, PA2G4, PABPC1, PABPC1L, PABPC3, PABPC4, PABPN1, PACRG, PACS1, PACS2, PACSIN1, PACSIN2, PACSIN3,
PADI1, PADI2, PADI4, PADI6, PAFAH1B1, PAFAH1B2, PAFAH1B3, PAGR1, PAH, PAICS, PAK1, PAK3, PAK4, PAK5, PAK6, PALLD, PALM, PALS1, PALS2, PAM, PAN2, PANK1, PANX1, PAPOLA, PAPOLB,
PAPOLG, PAPPA2, PAQR3, PARD6A, PARD6B, PARG, PARK7, PARL, PARM1, PARN, PARP1, PARP10, PARP12, PARP14, PARP15, PARP16, PARP2, PARP3, PARP4, PARP9, PARVA, PASD1, PASK, PATE4, PATJ,
PATL1, PATL2, PATZ1, PAWR, PAX1, PAX2, PAX3, PAX5, PAX6, PAX7, PAX8, PAX9, PAXBP1, PAXIP1, PAXX, PBLD, PBOV1, PBX1, PBX2, PBX3, PBX4, PBXIP1, PC, PCBD1, PCBD2,
PCBP1, PCBP2, PCBP3, PCCB, PCDH11X, PCDH12, PCDH15, PCDHGB5, PCDHGC3, PCDHGC5, PCGF1, PCGF2, PCGF3, PCGF5, PCGF6, PCK1, PCK2, PCLAF, PCLO, PCMT1, PCNA, PCNP, PCOLCE, PCOLCE2, PCP4,
PCSK1, PCSK1N, PCSK2, PCSK5, PCSK6, PCSK9, PCYOX1, PDC, PDCD10, PDCD11, PDCD1LG2, PDCD2, PDCD4, PDCD5, PDCD6, PDCD6IP, PDE1A, PDE2A, PDE3B, PDE4B, PDE4D, PDE4DIP, PDE8A, PDE9A, PDF,
PDGFC, PDGFD, PDGFRA, PDGFRB, PDHA1, PDHA2, PDHB, PDIA2, PDIA3, PDIA4, PDIA5, PDIA6, PDILT, PDK1, PDK2, PDK3, PDK4, PDLIM2, PDLIM7, PDPK1, PDS5B, PDX1, PDXK, PDXP, PDZD2,
PDZD7, PDZK1, PDZK1IP1, PEBP1, PEBP4, PECAM1, PECR, PEF1, PEG10, PELI1, PELO, PELP1, PEPD, PER1, PER2, PER3, PERM1, PERP, PES1, PET100, PET117, PEX1, PEX10, PEX11A, PEX11B,
PEX11G, PEX12, PEX13, PEX14, PEX16, PEX19, PEX2, PEX26, PEX3, PEX5, PEX5L, PEX6, PEX7, PFAS, PFDN2, PFDN4, PFDN5, PFKL, PFKM, PFKP, PFN1, PFN2, PFN3, PGA4, PGA5,
PGAM1, PGAM2, PGAM4, PGAM5, PGAP1, PGAP2, PGAP6, PGBD1, PGC, PGD, PGK1, PGK2, PGLS, PGLYRP1, PGLYRP2, PGM1, PGM2, PGRMC1, PGS1, PHACTR1, PHAX, PHB1, PHB2, PHC1, PHC2,
PHC3, PHETA1, PHETA2, PHEX, PHF1, PHF11, PHF12, PHF13, PHF14, PHF2, PHF3, PHF6, PHF7, PHF8, PHGDH, PHIP, PHLDA3, PHLPP1, PHLPP2, PHPT1, PHTF1, PHTF2, PHYH, PHYHIPL, PHYKPL,
PI15, PI16, PI3, PI4K2A, PI4KA, PI4KB, PIAS1, PIAS2, PIAS3, PIAS4, PICALM, PICK1, PIDD1, PIEZO1, PIF1, PIGG, PIGH, PIGR, PIGT, PIGZ, PIK3C2A, PIK3C2B, PIK3C3, PIK3CB, PIK3CD,
PIK3CG, PIK3IP1, PIK3R1, PIK3R2, PIK3R4, PIK3R5, PILRA, PIM1, PIMREG, PIN1, PIN4, PINK1, PINX1, PIP, PIP4K2A, PIP4K2C, PIP5K1A, PIP5K1C, PIPOX, PIR, PISD, PITHD1, PITPNA, PITPNB, PITPNM2,
PITRM1, PITX1, PITX2, PITX3, PIWIL4, PKD1, PKD1L3, PKD2, PKD2L1, PKDCC, PKHD1, PKIA, PKIB, PKIG, PKLR, PKM, PKMYT1, PKN1, PKN2, PKN3, PKNOX1, PKNOX2, PKP1, PKP2, PKP3,
PLA1A, PLA2G12A, PLA2G15, PLA2G1B, PLA2G2A, PLA2G3, PLA2G4A, PLA2G5, PLA2G6, PLA2R1, PLAA, PLAAT3, PLAG1, PLAGL1, PLAGL2, PLAT, PLAU, PLAUR, PLBD1, PLBD2, PLCB1, PLCB4, PLCD1, PLCD4, PLCG2,
PLCH1, PLCZ1, PLD1, PLD3, PLD4, PLEC, PLEKHA1, PLEKHA2, PLEKHA3, PLEKHA7, PLEKHA8, PLEKHF1, PLEKHF2, PLEKHG5, PLEKHO1, PLG, PLGRKT, PLIN1, PLIN2, PLIN3, PLIN5, PLK1, PLK3, PLLP, PLN,
PLOD1, PLOD2, PLOD3, PLP2, PLPBP, PLPP1, PLPP3, PLRG1, PLS1, PLSCR1, PLSCR2, PLSCR4, PLVAP, PLXDC2, PLXNA1, PLXNB2, PM20D1, PM20D2, PMAIP1, PMCH, PMEL, PML, PMM2, PMP2, PMPCA,
PMS1, PMS2, PMVK, PNCK, PNISR, PNKD, PNKP, PNLDC1, PNO1, PNP, PNPLA2, PNPLA6, PNPLA7, PNPLA8, PNPO, PNPT1, PNRC1, PNRC2, PODXL, POFUT1, POFUT2, POFUT3, POFUT4, POGK, POGLUT1,
POGZ, POLA1, POLB, POLD1, POLD2, POLD3, POLD4, POLDIP2, POLDIP3, POLE, POLE2, POLE3, POLE4, POLG, POLG2, POLI, POLL, POLN, POLR1A, POLR1E, POLR1F, POLR1G, POLR2A, POLR2B, POLR2C,
POLR2D, POLR2E, POLR2F, POLR2G, POLR2H, POLR2I, POLR2J, POLR2K, POLR2L, POLR3C, POLR3H, POLRMT, POMC, POMGNT2, POMP, POMT1, PON1, PON2, PON3, POP7, POR, POSTN, POT1, POTEE, POTEF,
POTEI, POTEJ, POU2AF1, POU2F1, POU2F2, POU2F3, POU3F1, POU3F2, POU3F3, POU3F4, POU4F2, POU5F1, POU5F1B, POU5F2, POU6F1, POU6F2, PPA1, PPA2, PPARA, PPARD, PPARG, PPARGC1A, PPARGC1B, PPCS, PPFIA2,
PPHLN1, PPIA, PPIAL4A, PPIB, PPIC, PPID, PPIE, PPIG, PPIL1, PPIL2, PPIL4, PPL, PPM1A, PPM1D, PPM1E, PPM1G, PPM1H, PPM1L, PPM1M, PPP1CA, PPP1CB, PPP1CC, PPP1R10, PPP1R13B, PPP1R13L,
PPP1R15A, PPP1R16B, PPP1R1B, PPP1R3B, PPP1R3D, PPP1R7, PPP1R8, PPP2CA, PPP2CB, PPP2R1A, PPP2R1B, PPP2R2B, PPP2R3C, PPP2R5A, PPP2R5C, PPP2R5D, PPP3CA, PPP3CC, PPP4C, PPP4R2, PPP4R3A, PPP5C, PPP6R2, PPT1, PPT2,
PPTC7, PPWD1, PQBP1, PRAC1, PRAC2, PRADC1, PRAME, PRC1, PRCC, PRCP, PRDM1, PRDM10, PRDM12, PRDM13, PRDM15, PRDM16, PRDM2, PRDM4, PRDM5, PRDM6, PRDM7, PRDX1, PRDX2, PRDX3, PRDX4,
PRDX5, PRDX6, PREB, PRELID1, PRELP, PREP, PREPL, PREX1, PRF1, PRG2, PRICKLE1, PRICKLE4, PRIMPOL, PRKAA1, PRKAB1, PRKACA, PRKACB, PRKAG1, PRKAR2A, PRKAR2B, PRKCA, PRKCB, PRKCD, PRKCE, PRKCG,
PRKCH, PRKCI, PRKCSH, PRKCZ, PRKD1, PRKD2, PRKG1, PRKN, PRKRIP1, PRKX, PRM2, PRMT1, PRMT2, PRMT5, PRMT6, PRMT7, PRMT8, PRNP, PROCR, PROM1, PROM2, PROP1, PRORP, PROS1, PROX1,
PROX2, PROZ, PRPF18, PRPF19, PRPF3, PRPF31, PRPF38A, PRPF39, PRPF4, PRPF6, PRPF8, PRPH, PRPS2, PRR11, PRR13, PRR27, PRR5L, PRRC1, PRRC2A, PRRX1, PRRX2, PRSS1, PRSS16, PRSS3, PRSS35,
PRSS37, PRSS50, PRSS56, PRSS8, PRTN3, PRUNE1, PRX, PRXL2A, PRXL2B, PSAP, PSAPL1, PSAT1, PSD, PSD2, PSD3, PSD4, PSEN1, PSEN2, PSENEN, PSG4, PSKH1, PSMA1, PSMA2, PSMA3, PSMA4,
PSMA5, PSMA6, PSMA7, PSMA8, PSMB1, PSMB11, PSMB2, PSMB3, PSMB4, PSMB5, PSMB6, PSMB7, PSMB8, PSMB9, PSMC1, PSMC2, PSMC3, PSMC3IP, PSMC4, PSMC5, PSMC6, PSMD1, PSMD10, PSMD11, PSMD12,
PSMD13, PSMD14, PSMD2, PSMD3, PSMD6, PSMD7, PSMD8, PSMD9, PSME1, PSME2, PSME3, PSME3IP1, PSME4, PSMF1, PSMG1, PSMG2, PSTK, PTAFR, PTBP1, PTBP3, PTCD1, PTCD2, PTCD3, PTCH1, PTEN,
PTER, PTF1A, PTGDS, PTGES2, PTGES3, PTGFRN, PTGIS, PTGR1, PTGR2, PTGR3, PTGS1, PTGS2, PTH1R, PTHLH, PTK2, PTK2B, PTK6, PTMA, PTMS, PTN, PTOV1, PTP4A1, PTP4A2, PTP4A3, PTPA,
PTPMT1, PTPN1, PTPN11, PTPN13, PTPN14, PTPN18, PTPN2, PTPN20, PTPN22, PTPN23, PTPN6, PTPRA, PTPRC, PTPRD, PTPRE, PTPRF, PTPRG, PTPRJ, PTPRN2, PTPRO, PTPRS, PTRH1, PTRH2, PTRHD1, PTS,
PTTG1, PTTG1IP, PTTG2, PUDP, PUF60, PUM3, PURA, PURB, PURG, PUS1, PUS3, PUSL1, PVALB, PVR, PWP1, PWWP3B, PXDN, PXMP2, PXMP4, PXT1, PXYLP1, PYCARD, PYCR1, PYDC1, PYDC2,
PYGB, PYGL, PYGM, PYURF, QDPR, QKI, QPCT, QPCTL, QPRT, QRSL1, QSOX1, QTRT1, QTRT2, R3HDM2, R3HDM4, RAB10, RAB11A, RAB11B, RAB11FIP1, RAB11FIP2, RAB11FIP3, RAB11FIP4, RAB11FIP5, RAB12, RAB13,
RAB14, RAB15, RAB17, RAB18, RAB19, RAB1A, RAB1B, RAB20, RAB21, RAB22A, RAB23, RAB24, RAB25, RAB26, RAB27A, RAB27B, RAB29, RAB2A, RAB2B, RAB30, RAB31, RAB32, RAB33A, RAB33B, RAB34,
RAB35, RAB36, RAB37, RAB38, RAB39A, RAB39B, RAB3A, RAB3B, RAB3C, RAB3D, RAB3GAP1, RAB3IP, RAB40AL, RAB41, RAB42, RAB43, RAB4A, RAB4B, RAB5A, RAB5B, RAB5C, RAB6A, RAB6B, RAB6C, RAB7A,
RAB7B, RAB8A, RAB8B, RAB9A, RAB9B, RABAC1, RABEP1, RABEP2, RABEPK, RABGAP1L, RABGEF1, RABL6, RAC1, RAC2, RAC3, RACGAP1, RACK1, RAD1, RAD17, RAD18, RAD21L1, RAD23B, RAD50, RAD51, RAD51AP1,
RAD51B, RAD51C, RAD51D, RAD52, RAD54B, RAD54L, RAD54L2, RAD9A, RAE1, RAET1G, RAF1, RAG1, RAG2, RAI1, RAI14, RALA, RALB, RALGAPA1, RALGDS, RALY, RAMAC, RAMP2, RAMP3, RAN, RANBP1,
RANBP10, RANBP2, RANBP3, RANBP6, RANBP9, RANGRF, RAP1A, RAP1B, RAP1GDS1, RAP2A, RAP2B, RAP2C, RAPGEF1, RAPGEF2, RAPGEF3, RAPGEF5, RAPGEF6, RAPSN, RARA, RARB, RARG, RARRES1, RARRES2, RARS1, RARS2,
RASAL3, RASD1, RASGEF1B, RASGRP1, RASSF1, RASSF2, RASSF5, RASSF9, RAVER1, RAVER2, RAX, RAX2, RB1, RBBP4, RBBP5, RBBP7, RBBP8, RBBP9, RBFA, RBFOX1, RBFOX2, RBFOX3, RBKS, RBL1, RBL2,
RBM10, RBM11, RBM19, RBM20, RBM22, RBM23, RBM24, RBM3, RBM34, RBM38, RBM4, RBM42, RBM45, RBM47, RBM5, RBM6, RBM7, RBM8A, RBMS1, RBMS2, RBMX, RBMXL2, RBMY1A1, RBMY1B, RBMY1D,
RBMY1E, RBP4, RBP5, RBPJ, RBPJL, RBSN, RCAN1, RCBTB1, RCC1, RCC1L, RCHY1, RCN1, RCN2, RCOR1, RCOR2, RCOR3, RDH10, RDH14, RDH16, RDX, REC8, RECQL, RECQL4, RECQL5, REEP1,
REEP2, REEP4, REEP5, REEP6, REG1A, REG1B, REL, RELA, RELB, RELT, RENBP, REP15, REPIN1, RER1, RERE, RERG, RESP18, REST, RET, RETN, RETREG1, REV3L, REXO2, REXO4, RFC1

Link: http://amigo.geneontology.org/amigo/term/GO:0043227
